transport along microtubule
Homo sapiens, Gene Ontology annotations

The movement of organelles or other particles from one location in the cell to another along microtubules, driven by motor activity.

Identifier: GO:0010970
Synonyms: establishment of localization by movement along microtubule; movement along microtubule
Parent terms: is a microtubule-based movement; is a cytoskeleton-dependent intracellular transport; is a microtubule-based transport
Child terms with annotated genes: axo-dendritic transport (80); intraciliary transport (54); organelle transport along microtubule (89); protein transport along microtubule (22)
Aspect: biological process
Evidence codes: IBA biological aspect of ancestor; IDA direct assay; IEA electronic annotation

Genes annotated directly (3):
- DYNC1I1 (dynein cytoplasmic 1 intermediate chain 1): involved in, IBA
- DYNC1I2 (dynein cytoplasmic 1 intermediate chain 2): involved in, IBA
- KIFBP (kinesin family binding protein): involved in, IDA PMID:33252036

Genes annotated directly: involved in, IEA (4):
KIF1A, KIF1B, KIF3A, KIFAP3

Further genes annotated to more specific terms (180):
CAMSAP3, KIF28P, PURA, SUN1, SPAG17, IFT70B, RAB17, IFT172, IFT27, ARMCX6, DYNC1H1, FHIP2A, RABGEF1, DAW1, NEFL, HNRNPU, BLOC1S1, IFT74, DYNLRB1, IFT70A, IFT57, ATG5, LCA5, CLIP3, KIF3B,
BORCS8, BLOC1S3, BICD2, KIF5C, HAP1, SFPQ, MAPT, WDPCP, FHIP1A, HSPB1, STAU1, DST, RHOT2, FYCO1, BLOC1S5, KIF13A, RAB21, AP3S2, DYNLT1, LRPPRC, TULP3, AP3M2, TMEM108, CLN3, TUB,
RPGR, TRIM46, APP, DYNLT2B, TUBA1A, CEP131, ARL8B, IFT88, KXD1, DTNBP1, HSBP1, SPG11, IFT20, TTC21A, COPG1, BLOC1S6, TMEM230, IFT122, BORCS6, IFT22, DYNLT3, CDR2L, TMEM201, HOOK2, ARMCX2,
PEX14, HOOK1, APBA1, RAB6A, GPR45, IFT52, AKTIP, DYNC2LI1, KIF16B, BLOC1S2, IFT54, HDAC6, DYNLRB2, AP3B1, NETO1, DCTN2, IFT46, BICDL1, BICDL2, ACTR10, HIF1A, HOOK3, DYNC2H1, IFT140, KIF1C,
WDR35, ARRB1, AP3S1, NEFH, ACTR1A, ATG16L1, STAU2, OPA1, RAB27B, MGARP, ARHGAP21, BICD1, DLG2, FLOT2, SNAPIN, CDC42, WDR19, SOD1, BLOC1S4, AP3M1, KIF2A, FUZ, IFT38, UXT, NDE1,
BORCS7, FHIP1B, AP3D1, MAP1S, UBB, IFT80, TTC21B, KIF5B, ACTR1B, SYBU, DYNC2I1, IFT25, MAK, IFT43, TERF2, LCA5L, RABL2B, ARMCX3, KIF4A, HTT, RHOT1, ARMC10, TRAK1, BAG3, PCM1,
PAFAH1B1, MAPK8IP3, RAB1A, VAMP7, DYNLL2, NDEL1, SPAST, IFT56, MAP1A, KIF17, ARMCX1, ARL8A, AP3B2, IFT81, SUN2, GRK2, BORCS5, DYNLL1, WASF1, DYNC2I2, KIFC2, KIF5A, MECP2, MREG, KIF21A,
TRAK2, CILK1, SSX2IP, INTU, MAP2K1
